Organism: Homo sapiens
Source: HGNC gene groups

Members (23):
- POU2F3 (POU class 2 homeobox 3)
- POU5F1P3 (POU class 5 homeobox 1 pseudogene 3)
- POU3F2 (POU class 3 homeobox 2)
- POU2F1 (POU class 2 homeobox 1)
- POU5F2 (POU domain class 5, transcription factor 2)
- POU3F1 (POU class 3 homeobox 1)
- POU4F1 (POU class 4 homeobox 1)
- POU5F1 (POU class 5 homeobox 1)
- HDX (highly divergent homeobox)
- POU6F2 (POU class 6 homeobox 2)
- POU5F1P2 (POU class 5 homeobox 1 pseudogene 2)
- POU2F2 (POU class 2 homeobox 2)
- POU6F1 (POU class 6 homeobox 1)
- POU5F1B (POU class 5 homeobox 1B)
- POU3F4 (POU class 3 homeobox 4)
- POU5F1P4 (POU class 5 homeobox 1 pseudogene 4)
- POU3F3 (POU class 3 homeobox 3)
- POU4F2 (POU class 4 homeobox 2)
- POU5F1P5 (POU class 5 homeobox 1 pseudogene 5)
- POU5F1P6 (POU class 5 homeobox 1 pseudogene 6)
- POU4F3 (POU class 4 homeobox 3)
- POU5F1P7 (POU class 5 homeobox 1 pseudogene 7)
- POU1F1 (POU class 1 homeobox 1)

Gene group: POU class homeoboxes and pseudogenes (POU)
References: PMID:17963489.
Identifier: HGNC group 523
Parent terms: subgroup of Homeoboxes
